# RELA (RELA proto-oncogene, NF-kB subunit)

Organism: Homo sapiens
Source: ChEA3, ReMap ChIP-seq library
Content: genes near the strongest ChIP-seq peaks of the factor, merged over experiments

Putative targets (1453):
MT-ND3, MT-TG, MT-TR, MT-ND4L, MT-ND4, MT-CO3, MT-ATP6, MT-ATP8, MT-TK, MT-TH, MT-TS2, MT-TL2, MT-ND5, MT-CO2, MT-TD, MT-TS1, MT-CO1, MT-TY, MT-TC, MT-TN, MT-TA, MT-TW, MT-ND2, MT-TM, MT-TQ,
MT-TI, MT-ND1, MT-TL1, MT-ND6, MT-TE, MT-CYB, MT-RNR2, MT-TT, MT-TV, MT-TP, MT-RNR1, MT-TF, TNIP1, JUNB, MIR5684, MALAT1, MIR21, RNU6-450P, ICAM1, DDIT4-AS1, DDIT4, TNFAIP3, PRDX2, ENO3, PFN1,
NFKBIA, MKNK2, KDM6B, MRPL4, TLCD1, MIR23A, MIR27A, MIR24-2, NEK8, ZFP36, MIR4530, CFLAR, TMEM88, SNORD4B, PLEKHG2, SNORD42A, BCL3, SLC25A11, IER2, STX10, SNORD4A, RNF167, RNASEH2A, NEAT1, CYB5D1,
PIM3, MIR661, CIRBP, TRAF4, TYMP, NANOS3, ZFP36L1, CIMAP1B, SNORD42B, SLC35B2, MIR6821, BTBD19, SCO2, MIDN, DYNLT4, RNU7-45P, MIR4647, RPL23A, NFKBIE, MIR6769B, TRAF1, SH2B3, IKBKE-AS1, CCDC85B, RAB34,
FIBP, PTPN6, LINC02288, RNU7-1, ICAM4, IKBKE, C12orf57, SNORD118, IRF2BPL, PLK3, MIR4505, TMEM107, VAMP2, IRF1, HSP90AB1, GADD45B, FOSL1, PTP4A2, PER1, BBC3, FLNA, MIR6881, RN7SL600P, PRRT2, ATP5F1D,
RN7SL473P, MIR4750, ADAMTSL4-AS1, ACTB, GP1BA, MRPL24, CCDC106, B4GALT1-AS1, ICAM5, MIR8085, B4GALT1, PAGR1, MIR612, CALR, MIR6515, CIRBP-AS1, BHLHE40-AS1, LINC01775, MCL1, KLF6, RAD23A, BHLHE40, PRCC, SERPINE1, MIR3190,
MIR1181, TMEM151B, CHMP2A, CTSW, SPAG7, CASC19, EMD, ZNF581, LINC02255, BORCS6, ZNF580, MAZ, GASAL1, U2AF2, MIR6737, DNMT1, S1PR2, FARSA, MVP, RNU5E-6P, MIR6807, PHF23, GABARAP, CRTC2, UBE2M,
AHNAK, MZF1-AS1, STK11, MIR4322, CREB3L4, CDC42BPG, MIR497, MIR195, MIR497HG, KLHDC7B, MIR200CHG, EHD1, TRIM28, BCL6B, SLC39A1, RNU4ATAC15P, LMNB2, LINC02541, MIR200C, BACC1, RN7SL525P, HEXIM1, MIR6732, MIR6864, CBARP,
LINC00677, TNFAIP2, MIR141, TRIM8, MED29, GPR137, MIR6865, MIR4736, DVL2, PAF1, CCDC97, BTBD2, IRF2BP2, DUSP5, FARSA-AS1, RASSF5, MIR4492, EEF2K, CYSRT1, RNF224, SLC34A3, EFEMP2, SBNO2, ZC3H12A, LITATS1,
PDE4A, ELP5, MIR6747, RNASEK-C17orf49, RNF208, CCNL1, EHBP1L1, RNASEK, ALOX12-AS1, MIR4479, NFKB2, CTDNEP1, FAM174C, PROCA1, AKT1S1, PNKP, LINC01816, EEF1G, BAD, FBRS, FAM89B, PTMA, ZBTB45, MAP3K11, MIR4645,
TRAF2, PCNX3, TBC1D17, MIR192, MAFF, MIR142, TUBB4B, ANKRD33B, IL40, CSF1, MIR194-2, ZNF784, NR1D1, SCARNA12, PLEC, CDC37, MIR6883, PLA2G6, UPK2, JTB, ZNRD2, ZNRD2-DT, HES1, BCL9L, RHOV,
P4HB, NCAPH2, ISG20L2, SMG9, BATF, CD68, ST3GAL2, GADD45GIP1, C11orf68, SNORA67, DRAP1, METTL25B, SNORD10, SNORA48, LMF2, MPDU1, KCNK7, PRR14, EIF4A1, PLCB3, RPS16, CD58, FCHSD2, BEST4, TBL3,
REPIN1, TYK2, MIR181C, BTG2, SYNGR2, BTG2-DT, SUPT5H, HIVEP1, PPP1R14B, TMEM72-AS1, CCDC9, MIR181D, SIPA1, RASSF4, ARHGDIA, MIR4690, ZNF775, POLR2E, USP3, HEXIM2, TMSB4X, TSPOAP1, CFLAR-AS1, SNHG1, SLC3A2,
KCNK4, SNORD25, FBXL15, SNORD26, SNORD27, SEMA4A, SNORD28, RNF151, MIR194-2HG, SNORD30, GPX4, SOCS3, SNORD22, RARA, STARD10, DENND4B, IER5, MIR1244-1, CATSPERZ, RPL10, SNORA78, SNHG9, MIR5695, RPS2, ARAP1,
KMT2B, ESRRA, SCYL1, FKBP2, PHB2, DEPP1, LMNA, CLIP2, EMG1, PSD, MIR324, CXXC5-AS1, RN7SL28P, GPS2, MIR4489, RNA5SP146, CCR7, WDR74, RNU2-2, MIR4257, MIR548AC, SYS1, SYCE2, MZF1, LAPTM5,
TUT1, RN7SL619P, NEURL4, CCDC124, MEX3A, SDC4, CIITA, RNU6-710P, PLCD3, SNORA64, MYH9, MAP3K8, BCL2L12, IRF3, ATF5, SYS1-DBNDD2, KCNN1, OST4, GRAMD1A, TRIM41, MIR4638, SNORA10, FGR, FBXL18, PKM,
SLC16A13, RNF126, BEST2, PPP1R15B, ATN1, NOXO1, GFER, ACBD4, IL4I1, NDOR1, TMEM203, LINC00528, CDKN1A, SUPT4H1, CCDC57, CX3CL1, SCAF1, NUP62, FLAD1, IL10, FASN, CIMIP2A, EIF5A, MIR4258, IZUMO4,
CXXC5, CKS1B, TAGLN2, PANDAR, SHC1, MAP7D1, TRAPPC3, TPRN, MOB3A, AGRN, RAB13, ZBTB7B, PCBP1-AS1, RNU5D-1, RFTN1, LINC01353, PPP1R9B, RNU6-23P, SOX15, LENEP, TRMT112, PRDX5, DLG4, RN7SL236P, IL19,
CD44, PLAU, PHLDA3, SENP3-EIF4A1, LINC02332, ZBTB17, RRAS, RN7SL499P, TRAF3, LAMB3, RFC2, ACAP1, BID, HDGF, MSL1, SENP3, AP4M1, PLLP, TMEM91, ADAMTSL4, TNFRSF10B, MCM7, CLDN7, PMAIP1, NDUFB10,
EMILIN1, MIR3188, PPP1R35, TSPOAP1-AS1, PIK3CD-AS1, AURKB, CFL1, JUND, DLGAP1-AS2, RN7SL688P, PRMT1, EXOC3L4, TRAC, PIK3CD, IGFLR1, MIR106B, MIR93, MIR4513, MIR25, ATG16L2, TRIP10, DENND3, LINC01629, PGS1, SLC38A2,
LSM4, GPR108, NFKBID, HCST, SYNGR3, LTA, FTH1, STPG3, COPS6, SLC50A1, TNF, AP3D1, EIF1, TGFB1, AGBL5-IT1, IRAK2, SLC16A3, LINC02539, DOT1L, LINC02363, TRAJ1, MIR6791, SERPINB1, TANK, ZCWPW1,
EGR3, RNU5F-1, MEPCE, HIVEP2, AP1S1, CAPNS1, TRAJ2, MIR3142HG, NEURL3, STPG3-AS1, UBC, DENND2D, PSENEN, MIR4420, ACADVL, RPL3L, CSK, EFNA1, MIR5188, U2AF1L4, RNU6-487P, TNFSF13, TRAJ3, MSC, CCL22,
NELFB, FURIN, FRMD8, JADE2, UBE2Z, TNFRSF8, TRABD2A, ZNF512B, VEGFB, IKBKB, IL21R, CCDC107, CHI3L2, PTK6, TYROBP, MIR4692, TRAJ4, RN7SL215P, DAND5, MTA2, INTS5, POLR2I, PLEKHH3, LPXN, TAF10,
CNTNAP1, SAMD10, TNFSF9, MIR4751, RPS27, FNBP1, ZFP91, CHD3, ZFP91-CNTF, DUSP1, TMSB10, TIFA, DPM3, MIR6750, TRAJ5, ALPK1, SGCA, ZBTB32, TRAJ6, TRAJ7, KIF2C, NAA38, MIR4754, TMC6, MUS81,
RPS5, PLD1, FMNL1, SNORD38A, MYEOV, RASSF1-AS1, C11orf98, CSKMT, LINC02205, SNORA57, TBCB, TAPBPL, WDR59, RN7SL363P, CCR10, KIF22, CD27-AS1, RNU6-416P, PYGO2, TRAJ9, HNRNPL, PRPF6, ZNRF1, TICAM1, DLGAP1-AS1,
BIRC3, ZNF3, NFKBIZ, CD83, TNFRSF6B, CD82, MIR4674, NALT1, ABALON, GANAB, DRAM1, NOTCH1, SMAD3, SMAD7, HMGA1, PIEZO1, VPS18, TRAJ10, PGPEP1, SNORD46, LTBP3, LGALS1, RASSF1, SLC9A8, MYO1C,
DUSP22, ZMYND10-AS1, CYP11A1, SRMS, ROM1, FSTL3, TRIM7, TRAJ11, EML3, MIR6787, FAM174B, ANKRD33B-AS1, RN7SL513P, CUEDC2, FNDC11, LIN37, IRF5, TRAJ12, H4C2, FSCN1, SNORD55, MIR6835, SLC25A45, CNPY4, TMC8,
TPP1, STX5, B3GAT3, BCL2L1, GDF15, MOGS, TUSC2, TOB2, TRAJ13, TAF6, EEF1A1, STAT1, RELB, DNAJC4, SREBF1, MGAT4B, PAN2, ZMYND10, C1orf74, ARID1A, SNORA70, IL23A, RNU6-1183P, SIT1, ZNF837,
EDF1, CYB561D2, RNU6-919P, TRAJ14, BMF-AS1, NPRL2, THBS1, KCTD11, UQCC3, RN7SL385P, MIR636, RPS8, H3C2, MFSD11, SRSF2, GRK2, SNORD96A, SLC2A4, AGBL5-AS1, SQSTM1, LTB, KHK, LINC02574, EEF2, PARK7,
ZNF865, MIR7846, RELA, TNFRSF1B, ZGPAT, SLC35E1, SNORD37, SEMA7A, ANAPC11, WBP1, H2AC4, SNORD95, GALK1, PIM2, UCKL1, TRAJ16, RNF31, BIRC2, LASP1, YBX2, ARFRP1, RHOF, ALYREF, PSME2, H4C4,
GPBP1L1, FCSK, ZBTB4, H3C4, MMD, TM7SF2, CYC1, FLT3LG, IL2RA, POLR2A, TMEM69, SLC35G6, TMBIM6, LBHD1, MIR5088, H2AC7, GRINA, PLEKHG6, H2BC7, MIR7703, RN7SL356P, EMC9, RNF216-IT1, VASP, TCF7,
MIR3142, NUAK2, ARHGAP26-IT1, LINC01089, TRAJ17, GPR107, HYAL2, EPN1, MIR5581, SELPLG, SSNA1, FMNL3, FTL, ANAPC2, SETD1B, TFEB, H4C5, B9D2, USP21, PNRC2, INO80B-WBP1, INO80B, TRAJ18, CNPY2, CATSPERH,
VPS51, C3, NAB2, METTL23, PIM1, JMJD6, TRAJ19, CD72, MIR4653, CLIC4, MAF1, SLC16A11, DUS1L, NEMP1, PPM1N, TRAJ20, H4C1, SLC16A5, ESYT1, RNU6-952P, ZC3H10, MIR4260, RTN2, ZFP36L2, CD27,
ALG12, ENO1-AS1, PRDX1, ILK, CCL2, OVOL3, ERCC1, RNF225, MRPL53, TRAJ21, KLF9, ENO1, PSME1, RRP8, PDXP, ATP5MC1, CANT1, PNPLA2, OGDH, MIR425, NDUFAF3, MIR191, NEK6, PIDD1, LINC01126,
RPLP2, SNORA52, RNU6-777P, RNU4ATAC18P, RWDD2B, ZGLP1, ARL6IP5, TRAJ22, CRELD2, TRPT1, NACC1, H3C1, UFC1, TVP23A, TMEM119, RN7SL34P, DALRD3, RPL41, NOL12, SPEN, DRC10, TPCN1, GSK3A, KLF10, NUDT22,
FIZ1, VAMP1, LINC01348, DEDD, TRAJ23, LINC00184, ZC3H12D, DUSP2, ZNHIT2, TRAJ24, TNFRSF1A, IQCN, UCKL1-AS1, SMIM29, MIR3198-1, RNA5SP383, MIR33B, TRMT1, RPL13A, HNRNPF, ARMC7, RNF19B, TRAJ25, PCBP1, H2BC6,
TP53, LINC00324, MIR3128, TRAJ26, MIR4738, GADD45A, PPAN-P2RY11, PPAN, FLOT2, MIR146B, RN7SL108P, RNU6ATAC7P, IRF6, KRT7, CXCL8, SH3BP1, UNK, ACTA2, MIR6777, C1QTNF1, STAT3, PBXIP1, ZFPL1, TNFRSF4, UBXN1,
CDCA5, AIP, MIR1207, CBX5, HNRNPA1, EFNA2, GET3, MSC-AS1, FAS, WNT10B, JMJD8, TMBIM1, ARID5A, STUB1, ITPKB-IT1, IRF9, FBXL19, CXCL2, SORL1, SNORD105, FBXL19-AS1, H2BC5, H2BC3, SYCE3, DUSP10,
TMEM95, H4C9, PPP1R15A, MIR132, ENO2, MIR212, CRACR2B, RACK1, MIR6749, FOSB, GTF2I, WDR97, ANGPTL6, SLC27A5, ZNF524, LST1, ZMYND8, PPOX, SERTAD1, LINC02560, PPTC7, TRIR, SLC37A4, TRAJ27, RN7SL391P,
RN7SL541P, PHF19, ITPKB-AS1, MIR7108, MIR3189, RNU6-304P, C10orf55, LINC02362, GGA1, EMC6, TAX1BP3, LINC01004, HIC1, MIR193A, UBA3, H3C3, SHARPIN, SLC35A2, TRAJ28, KCNN4, TMEM134, ZSWIM4, TNFRSF9, TAF12-DT, NOD2,
MIR4732, TAF12, MIR144, WRAP53, SNORD105B, MIR451A, FKBP5, UQCRHL, WDR24, MIR6090, PTGIR, GRN, H1-4, FBXO46, PIH1D1, H2BC8, H1-1, FES, FGF22, HSPE1, USP16, FITM1, C1QTNF1-AS1, GPAA1, MIR6738,
H2AC8, RHOG, ZNF584, RNU11, OVCA2, KRT7-AS, RNU6-993P, HSPE1-MOB4, ALDH16A1, H3-3B, MIR6088, RNU4-1, SRSF10, ERF, WTAP, SNORD32A, IL6ST, FBXL16, RNU6-940P, ZNF787, SNORD3J, RHBDL1, MBLAC1, RNU4-2, FOSL2,
MRPL49, P2RY11, HSPG2, SPACDR, KMT2E, ELF3-AS1, TMEM115, RPS6KB2, SEMA3B-AS1, PIK3C2B, CRK, TRAJ29, KMT2E-AS1, KRTCAP2, RPL27, CAMTA2, SEMA3B, FAU, TNPO2, JUP, MIR4668, C6orf62, SRSF1, RAB35, RAB8A,
MIR3652, SNORD59A, SNORD33, LINC01627, ITGB6, HSD17B1, H2BC12, RNU6-157P, METRN, NFAT5, EML2-AS1, RPL35, HSP90B1, TRIM46, TNFRSF18, H2BC4, H2AC6, TK1, ARPC5L, LINC01686, SNORA9, WBP2, CDT1, MIR4725, ATP5F1B,
BAZ2A, VPS37C, SAMD14, CBFA2T3, CD151, AFMID, MIR1538, MIR365B, H2AC12, SNORD34, LINC01962, PLA1A, UBTF, SNHG15, WDR38, PEDS1-UBE2V1, BCL2A1, PEDS1, TRAJ30, MEIOSIN, SPINT1-AS1, SNORD35A, NPB, MIR330, ZNF598,
CS, MIR3143, NPW, ARHGAP45, CCDC88B, GLYCTK-AS1, WDR82, GLYCTK, MIR1908, IL32, MMP25-AS1, CNOT12, DHRS13, MYL6B, SPINT1, SERPINB9P1, CSRP1, MIR4669, ACTN4, PRKCD, NAGLU, WNT1, MTHFD2L, LINC00592, HSPB1,
LINC02874, AKR1A1, KRT86, ISCU, FAM222B, SH2D3A, MIR6847, MYO1G, DAPK3, WDR6, SIRT4, ELF3, THAP11, RAB44, DCTPP1, RAB25, TMEM131L, COASY, HYOU1, ERAL1, RN7SL22P, JUN-DT, MIR1199, RN7SL121P, DAZAP1,
MIR135A1, MIR222HG, ALDOA, JUN, ETV4, SRRT, EML2, GNA15, ARF3, CYB561, G0S2, PPP1CA, LINC00322, ISG15, TRAJ31, NUTF2, XXYLT1-AS2, MIR3175, TTC31, DPH1, RHOT2, ZSCAN16-AS1, H2AC11, PTPRCAP, MIDEAS,
RPS6KB2-AS1, OAS3, ANTKMT, CCDC142, PPP4C, BMF, BAX, RN7SL36P, SPG7, ODAD1, ANKRD11, H2BC11, ODF1, TUBG2, ZNF689, C19orf53, H2AX, CHD2, RN7SL288P, NEDD9, CEACAM16, MIR619, TNFSF12-TNFSF13, MISP3, RARA-AS1,
MIR6752, ITGB7, RPL23, GPR132, CSTB, SART3, ZC3H12C, EXOSC4, HERPUD1, GAMT, REL, TRIB1, REL-DT, CENPT, MTHFD2, MOB1A, RNY1P10, EMP3, SRGN, TWF2, AUP1, RIPOR1, MIR7155, TNFSF12, RPS25,
FADS1, VEZF1, TRAJ32, CFAP45, ZNF213-AS1, HTRA2, MEF2D, MIR6728, MIR4259, P4HA1, TMEM132A, ATP5ME, MIR1229, PLEKHA4, TRAPPC4, C19orf67, BCL10, MLX, HES4, REC8, CDV3, RNU6-927P, RANGAP1, PSAP, SNORA80C,
TLR9, S1PR4, ADPRH, CORO1B, RN7SL328P, PFDN2, NIT1, TRAJ33, ZNF526, UVRAG, PPDPF, SMARCA4, SEPHS2, DBP, DEDD2, ANKRD13D, NBEAL2, HMBS, SH3BP2, PLXNB2, RN7SL649P, ZNF771, MYL6, VGF, MIR1260B,
MAP3K14-AS1, JAGN1, SLC25A22, ARPC1B, MIR6513, H3C6, CARNS1, TMEM109, ECH1, HYAL1, CCL17, MMP25, SNORA21, DUSP6, RNU6-1149P, MAML2, TOR4A, IMPDH2, RPL36AL, MGAT2, ALOX12, CA9, NOL3, RN7SL219P, MYL5,
HSF4, CHMP4A, TRAJ34, CXCR5, ATXN2L, CCDC163, MDP1, MMACHC, RNU1-108P, MIR5787, EGR1, ISG20, PDE8A, FANCG, NDUFS7, NDUFV2, RRP1, CYBA, TMEM138, GPR152, PANO1, KMT2A, SLC29A1, CHIT1, AFF1,
CABP4, MIR4425, H1-2, CYB561A3, LRRC26, NFIC, SSH1, TNFAIP1, MIR4721, LINC00173, DCST2, CASTOR1, DCST1, VOPP1, MIR3621, CHTOP, CSRNP1, DDA1, IFT20, CASC3, ZMAT2, CIC, RAC2, DQX1, TMEM210,
CD274, MIR6872, MIR6782, BCAT2, ZC3H4, HARS1, HARS2, DUSP4, PIGO, PPP1R27, NINJ1, KLHDC4, TUFM, ZKSCAN8, TRAJ35, SAE1, MIR6875, CYB5R3, ZNF668, SDF4, ZNF646, SH2B1, RNF213, SRP14-DT, SETD5,
TM4SF1, IL1A, TM4SF1-AS1, SLC25A39, RNA5SP473, BICDL2, LINC02068, B3GALT6, SRP14, ZNF213, RN7SL704P, ABHD8, TRADD, PPIF, SNORD41, CBLN3, MATN1, TRIM47, AGBL5, ZNF444, SERTAD2, USP48, FBXL8, SEPTIN1, TBC1D10C,
B4GALT3, LMAN1L, KXD1, IQCC, PPM1M, NOP53, TRIP6, RHBDF2, STK40, ADO, AP2M1, CBLC, PFKFB3, ZNF497, ADTRP, PLGRKT, MIRLET7I, LINC01465, TRAJ36, PISD, THUMPD3-AS1, G3BP1, ANP32E, MIR3137, LAMTOR2,
RPS11, RASSF3, IPO4
